microRNA: hsa-miR-299-3p
Species: Homo sapiens
Database: ENCORI (starBase), predicted sites supported by Argonaute CLIP-seq

Targets (1211):
AAK1, ABHD13, ABHD2, ABL1, ABL2, ABLIM1, AC008695.1, AC009879.3, AC011511.4, AC012184.2, AC026954.2, AC132217.2, ACACA, ACADSB, ACBD3, ACER3, ACTR1A, ACVR1, ACVR2B, ADA2, ADAM19, ADAR, ADCY9, ADD1, ADD3,
ADGRF5, ADGRL2, ADH5, ADO, ADRB1, AFF4, AGFG1, AHCYL1, AHR, AHSA1, AK9, AKAP11, AL049629.2, AL135905.2, ALCAM, ALDH3B2, ALDH4A1, ALDH5A1, ALG10, ALG10B, ALPK3, ALPP, AMER2, AMOTL2, AMPD2,
ANGEL2, ANGPTL2, ANKIB1, ANKRD49, ANP32A, ANPEP, AP000944.5, AP1G1, AP3D1, AP3M1, APH1A, APLN, APOLD1, APPBP2, AR, ARAF, ARCN1, AREL1, ARF3, ARFGAP3, ARHGDIB, ARHGEF11, ARHGEF12, ARID1A, ARID1B,
ARID2, ARID5B, ARL10, ARL5B, ARL6IP5, ARNT2, ARPP19, ARRDC3, ARSJ, ARV1, ASAH1, ASAP1, ASB1, ASPH, ATF2, ATG13, ATG16L1, ATMIN, ATP11A, ATP11C, ATP13A2, ATP1A2, ATP1B1, ATP2A2, ATP2B4,
ATP6AP2, ATP6V1G1, ATP9A, ATRIP, ATRX, ATXN1, ATXN1L, AXL, B4GALT5, B4GALT6, BABAM2, BAP1, BASP1, BAZ2A, BAZ2B, BCAM, BCAT1, BCL2L1, BICD1, BMP4, BMPR2, BNC2, BNIP3L, BRD4, BRMS1L,
BSN, BTG2, BZW1, C19orf12, C19orf25, C1orf52, C5orf15, C6orf132, CA8, CALD1, CALU, CAMSAP2, CAMTA2, CAP2, CAPZA1, CAPZB, CARD10, CASP2, CAST, CAV2, CBX6, CBX7, CCBE1, CCDC6, CCDC88A,
CCND1, CCND3, CCNL2, CCNT2, CD164, CD276, CD47, CD55, CD59, CD93, CD99L2, CDC14A, CDC14B, CDC42, CDC42BPB, CDC42EP2, CDC50A, CDC5L, CDCA4, CDH5, CDK10, CDK18, CDK6, CDKN1C, CDS2,
CEBPG, CELF2, CENPX, CEP164, CEP170B, CEP44, CERS5, CERS6, CETN2, CFAP97, CGGBP1, CHD9, CHEK1, CHIC1, CHM, CHMP1A, CHMP1B, CHORDC1, CHST15, CHST3, CHURC1-FNTB, CIAPIN1, CIP2A, CLCC1, CLDN1,
CLDN11, CLIP3, CLK3, CLN8, CLPTM1, CLSTN1, CLTC, CMIP, CNN2, CNOT9, COA4, COA5, COG5, COL1A2, COL5A1, COL5A2, COLGALT1, COMMD2, COPB2, CORO1C, CORO2B, COX10, COX20, COXFA4, CPA4,
CPNE8, CPS1, CRCP, CREB1, CREB3L2, CREB3L4, CREBL2, CREG2, CRLF3, CSRNP2, CSRP1, CTNNA1, CTNNBIP1, CTSA, CTSB, CUL1, CUX1, CYB561A3, CYCS, CYLD, CYP51A1, DAB2, DAPK1, DCAF10, DCAF7,
DCN, DCTD, DCTN2, DCTN3, DCTN5, DCUN1D3, DCUN1D4, DDB1, DDI2, DDIT3, DDX19A, DDX23, DDX3X, DDX3Y, DENND5A, DERL1, DFFA, DGCR2, DHX33, DICER1, DIDO1, DLG1, DNAJA2, DNAJB1, DNAJB6,
DNAJB9, DNAJC13, DNM3, DOCK4, DOCK9, DOK4, DPAGT1, DPF2, DPH1, DPM2, DPP4, DPP8, DPP9, DPYSL5, DTX3L, DUSP2, DVL3, E2F6, E2F7, EAF1, ECM1, EDEM1, EDEM3, EDN1, EFEMP1,
EFHD2, EFNB2, EGFR, EHBP1, EHD2, EID2, EIF1AD, EIF1AX, EIF2S3, EIF4A1, EIF4B, EIF4E2, EIF4H, EIF6, EIPR1, ELAC2, ELF4, ELK4, ELMOD2, ELOVL6, ELP5, EMC8, EML1, EML4, ENGASE,
ENPP2, ENPP4, EPG5, EPHA2, EPHB4, EPS8, ERBB3, ERBB4, ERBIN, ERFE, ERMP1, ESD, EXOC7, F2RL1, FABP3, FAM107B, FAM199X, FAM219B, FAM222B, FAM50A, FAM53B, FAR1, FBXL12, FBXO28, FBXO30,
FBXO33, FBXO46, FEM1A, FGFR3, FHIP2B, FHL2, FIGN, FKBP10, FMNL2, FNDC3A, FNDC3B, FNIP2, FNTB, FOSL1, FOXF2, FOXJ3, FOXK1, FOXP1, FOXP4, FRS2, FRYL, FSCN1, FSTL1, FTO, FXN,
FZD6, FZR1, G2E3, GABPB1, GABRA1, GABRG2, GALNT1, GAN, GAPVD1, GASK1B, GATA6, GATAD2B, GDI2, GET4, GFM1, GFOD1, GIT1, GLB1, GLCCI1, GLI3, GLIPR1, GLOD4, GLS, GMEB1, GNAI1,
GNB1, GNG12, GNL3L, GNS, GOLM1, GPATCH8, GPCPD1, GPD2, GPR137B, GPR176, GRAMD1B, GRB2, GREB1, GRHL3, GRIN2D, GRIN3A, GRN, GRPEL2, GSE1, GSPT1, GTF3C4, GUCY1B1, GYS1, H3-3B, H3C14,
HAGHL, HAS3, HBP1, HCCS, HCFC2, HDGF, HEATR1, HECTD2, HECTD3, HEG1, HELZ, HIC2, HIF1A, HIGD2A, HMG20A, HMGA2, HMGXB4, HNRNPA0, HNRNPF, HNRNPK, HOMEZ, HOOK1, HOXC11, HPSE, HS6ST3,
HSPB8, HUWE1, HYCC1, HYOU1, IBTK, ICAM1, ICMT, IDH3A, IFNAR1, IGF1R, IGF2, IGFBP3, IGFBP5, IKBIP, IKZF4, ILK, ILRUN, INCENP, INPP4A, INPP5D, INTS14, IP6K1, IP6K2, IQCK, IQGAP1,
IREB2, IRF1, IRGQ, ISG20L2, ITCH, ITGA2, ITGA5, ITGA6, ITGAV, ITGB5, ITSN1, ITSN2, IVNS1ABP, JADE2, JAK1, JMJD8, JMY, JPT1, JUND, KAT6A, KATNAL1, KCMF1, KCNC4, KCTD12, KDM5B,
KIAA0232, KIDINS220, KIF1A, KITLG, KIZ, KLF15, KLHDC10, KLHL12, KLHL21, KLHL31, KMT2C, KPNA1, KPNA3, KPNA6, KPNB1, KRAS, L1CAM, LAMA1, LAMB2, LAPTM4A, LARP4B, LAYN, LCOR, LDLRAD4, LHFPL2,
LHFPL6, LIFR, LIN28B, LIPG, LITAF, LNPK, LOXL2, LPGAT1, LPIN2, LPP, LRATD2, LRBA, LRRC61, LRRC8A, LSM12, LUC7L3, LUZP1, LY6E, LYPD3, MADD, MAFG, MAGED1, MAGT1, MAL2, MAP1LC3B,
MAP3K11, MAP3K20, MAP3K21, MAP4K4, MAPK1, MAPK11, MAPK14, MAPK8IP3, MAPKAP1, MAPKAPK2, MAPKAPK5, MAPRE1, MAPRE3, MARCHF7, MASP1, MBD2, MBLAC2, MBNL1, MCAT, MCFD2, MCM4, MCMBP, MDFIC, ME2, MEA1,
MECP2, MED13L, MED24, MEF2A, MEF2C, MEF2D, MEST, METAP2, METTL9, MFAP3, MFHAS1, MGAT1, MGAT4B, MID1, MIDEAS, MLEC, MLPH, MMADHC, MMGT1, MMP2, MMRN2, MOGS, MPLKIP, MPP2, MPZL1,
MPZL2, MRE11, MRPL14, MRPL42, MRPS27, MRTFA, MS4A1, MSI1, MSL3, MSRB3, MTMR2, MTPAP, MTSS2, MTTP, MTURN, MTX3, MX1, MXD1, MXD4, MYADM, MYCBP, MYCN, MYO19, MYO1C, MYO5A,
MYO9A, MYT1L, N4BP1, N4BP2L2, NACC1, NAP1L4, NAPB, NAT10, NAV2, NCK2, NCOA3, NCS1, NDST1, NECTIN1, NEFL, NEK6, NELFCD, NETO2, NEURL4, NF1, NFIB, NHERF1, NID1, NIPA1, NIPSNAP2,
NKX3-1, NLK, NMD3, NME4, NOLC1, NONO, NPAS2, NPTX1, NR2C2, NR2F2, NR4A1, NRBP2, NRP1, NRXN1, NT5DC3, NT5E, NTRK2, NTSR1, NUAK1, NUB1, NUFIP2, NXPE3, ODF2, OLFM1, ONECUT2,
ONECUT3, OPN3, ORAI3, ORMDL3, OSBPL7, OSBPL8, OSTM1, OVCA2, OVOL1, OXCT1, OXSR1, P3H2, PAFAH1B1, PAIP2B, PAK2, PALM2AKAP2, PALS2, PAPOLA, PAPPA, PARD6G, PARG, PARVA, PAWR, PAXBP1, PBX1,
PBXIP1, PCDH1, PCMT1, PCMTD2, PCNP, PCNX1, PDE4B, PDGFB, PDS5A, PDS5B, PDXK, PEA15, PEG10, PFN1, PGAM1, PGAP1, PGAP2, PGRMC2, PHC3, PHF20, PHF20L1, PHGDH, PHLDA1, PHLPP1, PHLPP2,
PIK3R3, PINX1, PIP4P1, PISD, PITPNB, PKD1, PKP4, PLCB1, PLCG1, PLEKHA1, PLEKHA6, PLEKHB2, PLEKHG6, PLEKHO2, PLXNA1, PLXNA2, PM20D2, PMP22, PNPLA3, PNRC1, POGK, POLM, POLQ, POLR1A, POLR2C,
POLR2D, POLR2M, POLR3H, POM121, POMK, POU3F2, PPARD, PPARGC1A, PPAT, PPHLN1, PPIF, PPM1H, PPME1, PPP1R12A, PPP1R15A, PPP1R15B, PPP1R2, PPP1R3B, PPP1R3D, PPP2CB, PPP2R1B, PPP2R2C, PPP3R1, PPT1, PPTC7,
PQBP1, PRCP, PREX1, PRKAA1, PRKAA2, PRKAR2A, PRKAR2B, PRKCSH, PRMT2, PRMT6, PROCR, PROSER1, PRRG4, PSENEN, PSMA1, PSMB4, PSMD10, PTGFRN, PTGS2, PTP4A1, PTPN1, PTPRF, PTPRJ, PUM1, QKI,
QSER1, QTRT2, RAB11FIP2, RAB11FIP3, RAB23, RAB2A, RAB31, RAB3D, RAB5C, RAB7A, RAB8A, RACGAP1, RAF1, RALGAPB, RAPGEF2, RAPGEF5, RAPGEF6, RAPH1, RARA, RASA1, RASA2, RASAL2, RASL11B, RASSF5, RAVER1,
RBFOX2, RBL1, RBM12, RBM47, RCAN3, RCN3, RCOR1, RDX, REEP4, RERE, RET, REXO4, RFTN1, RGMB, RGP1, RGS2, RGS4, RGS5, RIC8A, RICTOR, RIMOC1, RIMS3, RMND5A, RMND5B, RNF111,
RNF121, RNF126, RNF144A, RNF146, RNF217, RNF24, RNF26, RNF34, RNPC3, RO60, ROR2, RPL15, RPRD1B, RREB1, RRM1, RSAD1, RTKN, RTL8A, RTL8B, RYBP, SACS, SAMD4B, SANBR, SAPCD2, SCAMP1,
SCCPDH, SCD, SCD5, SCG3, SCOC, SCRN1, SEC16A, SEC24A, SEC61A1, SECISBP2L, SEL1L, SEMA4B, SEMA6A, SEMA7A, SEPTIN11, SEPTIN2, SEPTIN4, SERP1, SERPINH1, SERTAD2, SESN2, SETD5, SETD7, SF3A1, SFPQ,
SFXN1, SFXN2, SFXN5, SH2B3, SH2D1B, SH3BGRL2, SH3GL1, SH3GLB1, SH3GLB2, SH3TC2, SHC1, SHISA5, SHOC2, SIAH2, SIKE1, SIPA1L2, SIRAL2, SIRPA, SIRT7, SKIL, SLC16A14, SLC16A7, SLC19A1, SLC25A23, SLC25A25,
SLC25A36, SLC25A42, SLC25A44, SLC26A11, SLC2A1, SLC35B4, SLC35F1, SLC38A1, SLC38A2, SLC39A10, SLC41A1, SLC44A1, SLC4A7, SLC6A15, SLC7A1, SLC7A2, SLC7A6, SLC7A6OS, SMAD2, SMAD5, SMARCD1, SMARCD2, SMC1A, SMCR8, SMG1,
SMIM12, SMOC1, SMURF2, SNAI1, SNAP23, SNAP29, SNTB2, SNW1, SNX16, SNX22, SOCS4, SORBS1, SORBS3, SORL1, SOS1, SOX4, SOX5, SOX7, SPAG9, SPARC, SPATA13, SPIN1, SPIN4, SPIRE1, SPOCK2,
SPOCK3, SPOPL, SPPL3, SPR, SPRYD3, SPRYD4, SPTBN1, SRP9, SRSF1, SRSF10, SRSF11, SRSF12, SRSF2, SRSF4, SSBP3, SSR2, SSU72, STAG2, STARD13, STARD4, STARD7, STC1, STEAP3, STK17B, STK38,
STK38L, STON2, STRN3, STX12, STX16, STX1A, STX7, STXBP4, SUMF1, SUMO3, SUMO4, SUN1, SURF4, SYF2, SYT7, TAB2, TACSTD2, TAF3, TAOK3, TARDBP, TBC1D24, TBC1D9, TBL1XR1, TBX15, TCF3,
TCF4, TCIM, TCOF1, TCP1, TECPR2, TENT2, TENT4A, TENT5A, TET1, TET3, TGFBR2, TGIF1, TGOLN2, THAP12, THAP6, THBS4, THSD4, TICRR, TIMCC, TIMP2, TIMP3, TK2, TLCD4, TM4SF18, TM9SF4,
TMCC1, TMED10, TMED2, TMEM108, TMEM127, TMEM138, TMEM170B, TMEM181, TMEM248, TMEM35A, TMEM43, TMEM50A, TMEM51, TMEM52B, TMEM70, TMEM97, TMEM9B, TMOD2, TNFRSF10C, TNFSF12, TNIP2, TNKS, TNPO1, TNRC6A, TNRC6B,
TNS1, TNS3, TOP1, TOPBP1, TPGS2, TPM4, TRAF3, TRAF7, TRAK1, TRAM1, TRAM2, TRAPPC1, TRIM22, TRIM33, TRIM35, TRIM5, TRIM56, TRIP10, TRIP11, TRMT2B, TRUB1, TSHZ1, TSKU, TSPAN1, TSPAN14,
TSPYL2, TTBK2, TTC5, TTL, TTYH3, TUBB4B, TUG1, TXLNA, UBAC2, UBE2D2, UBE2D3, UBE2G1, UBE2H, UBFD1, UBL3, UBP1, UBR4, UBR7, UBTD2, UBTF, UBXN2B, UHMK1, UHRF2, UMAD1, USP22,
USP24, USP37, USP38, USP9X, UTP25, VAMP1, VAMP3, VAMP4, VANGL2, VCL, VEGFA, VLDLR, VMP1, VPS25, VPS26B, VPS45, VPS8, VRK3, VXN, WASL, WDR26, WDR44, WDR5, WDR72, WDTC1,
WIZ, WNK1, XBP1, XPR1, YAP1, YBX3, YIPF5, YPEL5, YWHAQ, YWHAZ, ZBED3, ZBTB10, ZBTB2, ZBTB41, ZBTB43, ZBTB7A, ZC3H12C, ZCCHC2, ZCCHC24, ZDHHC17, ZFAND4, ZFHX3, ZFP36L1, ZFP91, ZFX,
ZFYVE16, ZIC1, ZIC5, ZKSCAN1, ZMIZ1, ZMYND11, ZNF106, ZNF117, ZNF121, ZNF197, ZNF207, ZNF24, ZNF275, ZNF276, ZNF281, ZNF318, ZNF326, ZNF382, ZNF417, ZNF460, ZNF521, ZNF527, ZNF561, ZNF562, ZNF571,
ZNF644, ZNF703, ZNF704, ZNF740, ZNF768, ZNFX1, ZNHIT6, ZNRF3, ZSCAN29, ZSWIM4, ZZEF1
